Organism: Homo sapiens
Source: Enrichr library GO Biological Process 2026
Set type: genes annotated to a Gene Ontology biological process
Resource: http://www.geneontology.org/

Genes (25):
AKAP6, ATP11A, BMP10, EDN1, EFNB2, IGF1, LMOD3, MAML1, MAPK14, MEF2C, MESP1, MMP14, MYF5, MYF6, MYLK3, MYOCD, MYOD1, MYOG, NRG1, PIEZO1, PROX1, RBM24, SMYD1, TGFB1, WNT3A

Gene list: Positive Regulation of Striated Muscle Cell Differentiation (GO:0051155)
